Organism: Homo sapiens
Source: Harmonizome dataset GeneSigDB Published Gene Signatures
Set type: PubMedID
Association: gene-PubMedID associations by PubMedID of publication reporting gene signature
Measurement: association by data aggregation

Genes (16):
- PRKD2 (protein kinase D2)
- FIZ1 (FLT3 interacting zinc finger 1)
- LRP1B (LDL receptor related protein 1B)
- PCDHGA1 (protocadherin gamma subfamily A, 1)
- PAX9 (paired box 9)
- ZIM2 (zinc finger imprinted 2)
- TMEM209 (transmembrane protein 209)
- MEIS1 (Meis homeobox 1)
- AQP10 (aquaporin 10)
- BMERB1 (bMERB domain containing 1)
- PARVB (parvin beta)
- ZNF20 (zinc finger protein 20)
- PRKCG (protein kinase C gamma)
- CDC16 (cell division cycle 16)
- EIF1AY (eukaryotic translation initiation factor 1A Y-linked)
- SPECC1 (sperm antigen with calponin homology and coiled-coil domains 1)

Gene list: 19855078-TableS2d
Study: PMID:19855078
Link: http://genesigdb.org/genesigdb/signaturedetail.jsp?signatureId=19855078-TableS2d
